Cell type: Endothelial cell, Bile duct, Cholangiocarcinoma
Species: Homo sapiens
Database: CellMarker 2.0
Cell Ontology: CL:0000115
Papers: PNOC Expressed by B Cells in Cholangiocarcinoma Was Survival Related and LAIR2 Could Be a T Cell Exhaustion Biomarker in Tumor Microenvironment: Characterization of Immune Microenvironment Combining Single-Cell and Bulk Sequencing Technology. Frontiers in immunology 2021 (PMID 33841428)
Tissue: Bile duct
Condition: Cholangiocarcinoma

Marker genes (5):
- VMF: experiment (PMID 33841428)
- CD7 (CD7 molecule): experiment (PMID 33841428)
- CD14 (CD14 molecule): experiment (PMID 33841428)
- CD3D (CD3 delta subunit of T-cell receptor complex): experiment (PMID 33841428)
- APOC3 (apolipoprotein C3): experiment (PMID 33841428)
